GO term: negative regulation of meiotic cell cycle
Species: Nakaseomyces glabratus CBS 138
Database: Gene Ontology annotations
Description: Any process that stops, prevents or reduces the rate or extent of progression through the meiotic cell cycle.
Identifier: GO:0051447
Synonyms: down regulation of progression through meiotic cell cycle; down-regulation of progression through meiotic cell cycle; downregulation of progression through meiotic cell cycle; negative regulation of meiotic cell cycle progression; negative regulation of progression through meiotic cell cycle
Parent terms: is a negative regulation of cell cycle; is a regulation of meiotic cell cycle; is a negative regulation of reproductive process
Regulates: negatively regulates meiotic cell cycle
Child terms with annotated genes: negative regulation of sexual sporulation resulting in formation of a cellular spore (1); negative regulation of meiotic nuclear division (4); negative regulation of meiotic cell cycle phase transition (6)
Aspect: biological process
Evidence codes: IEA electronic annotation

Genes annotated directly (2):
- CAGL0H07667g: acts upstream of or within, IEA
- CAGL0D04620g: acts upstream of or within, IEA

Further genes annotated to more specific terms (7):
- CAGL0C00473g
- CAGL0E05720g
- CAGL0I08899g
- CAGL0I09504g
- CAGL0J01089g
- CAGL0J07216g
- RAD53 (serine/threonine/tyrosine protein kinase RAD53)
